Organism: Homo sapiens
Source: GTRD 20.06 (part 5 of 6)
Method: at least one ChIP-seq meta-cluster of the factor in the promoter, -1000 to +100 bp from the transcription start site

Bound genes, continued:
RPPH1, ENSG00000258711, RING1, ZFP14, SUPT16H, IGSF9B, API5, AC008991.1, DOCK7-DT, CHCHD4, CHMP6, ZDHHC23, C1D, GLE1, NAV1, NAAA, KIZ, AF213884.3, ZNF699, RPS26P4, ASXL1, BCR, CUL3, ENSG00000254791, LIX1L-AS1,
NFX1, ENSG00000230603, THSD1, RFX6, ERICH6B, TSPAN5, UCK1, MAP3K10, ZBTB2, AC027018.1, SUPT7L, AL357033.3, LOC105371062, LOC124903667, SERHL, ENSG00000278979, AC110285.5, SET, UBXN7, AC027097.2, SLC35C1, EXD3, SNORD19, SPEF2, AC021534.1,
AP006748.1, LINC03009, NDUFAB1, MIR3683, RNU6-590P, LIMS1, THAP2, RPL36P1, ZMYND12, GRM7, MEFV, ATP23, SNX33, DNAAF9, ERI2, BLZF1, ZHX1, UGT1A3, VPS13A, MIR4664, OGDH, LCA5L, PPFIBP1, ZNF32, STK11,
STAU2-AS1, TMEM167A, TSLIG3B, LRP12, TYSND1, ENSG00000259167, ENSG00000255145, AC099811.1, ASCC1, PLD3, AC103769.1, CDKN3, MBD3L1, CLK4, HEXIM2-AS2, NCR3LG1, PCBD2, CIMAP3, FOXM1, CDC27, ENSG00000250622, DCXR-DT, VMA22, NEMF, AC087289.5,
TIGD4, ZNF774, B3GNT5, LINC01348, CARHSP1-DT, ECI2, DPCD, RD3, ZDHHC5, MAN2B2, LCOR, DCTN6-DT, RNU6-971P, AC017104.1, CHRNE, SAMD13, TGFBR1, RN7SKP181, NEMP1, CHCHD2, HELQ, EIF2B5, LINC00886, LOC124904403, STN1,
TCF12, RNU7-35P, MYO1C, ENSG00000267500, NUDT19P6, ENSG00000275198, RPS10P6, HMBOX1, RBFOX2, IFIH1, PABIR1, GDF11, SPIN4, XPC, PGM1, PEX5, SPTBN1, ZHX2, C12orf57, PPP4R1, CAPN15, ENSG00000249943, RN7SKP242, CLU, RNU4-24P,
PRR5, SYT1, PLEKHH2, RCN1, CCDC102B, TAT-AS1, HARS1, MBD6, TPBG, UQCC1, C1orf50, PLCB4, INO80B-WBP1, ARFGAP1, PCTP, CYSRT1, ENSG00000250727, RPGR, CTSL3P, MGME1, LOC284788, AC008572.1, CEP126, PIGU, RNA5SP257,
ENSG00000279673, KRT13, AC079610.1, INTS6, WWC2, CDK5RAP2, POFUT4, LDHA, TNP1, MIR4633, BTBD3, SPRING1, ENSG00000215198, LAMTOR5-AS1, KCNN4, BICD1, ALG9, AL139354.1, CDC42BPB, PPP1R11, TMBIM1, EMCN, AC022367.1, PI16, RPS12,
EML2-AS1, ADAM17, TAF12, DEFB116, SEMA4D, ENSG00000261071, ENSG00000249593, DHRS3, ATP8A2, GRIN2D, PDE11A, ADAMTS18, AHCY, CTAGE12P, TNNC2, ALG6, CPSF4, MTND5P27, ADH7, LINC00355, PPP1R3C, KCNIP2, B3GALT5, AC005013.1, LINC01703,
SIT1, ACIN1, ENSG00000185168, CCDC121, RBM47, ENSG00000231196, SRP68, ENSG00000249301, MRNIP-DT, ZNF449, ENSG00000255568, SMARCA5, RBM8A, LINC02875, CTDSPL, TWF2-DT, LPAR6, ENSG00000188985, MTG1, ENSG00000235058, RNU6-653P, ENSG00000232491, DTWD1, ENSG00000253438, RN7SKP190,
EXOC6, ENSG00000259788, UBOX5, STEAP3-AS1, SCAND1, RTEL1, GPM6A, PIP5K1B, SLC35G1, RNU7-88P, APBA3, ZMAT5, BBS1, MRPL54, GBA1, KIFC1, ENSG00000260123, LSM6, UACA, AC087741.1, SPDL1, MGRN1, POU3F2, ENSG00000247373, RN7SL93P,
RN7SL110P, ACSL6, KLHDC9, ENSG00000220600, LINC01929, ENSG00000272967, FOXD1, MAGIX, AL157786.1, GZMK, TMX1, MED16, ZDHHC19, LOC124903931, NAA35, ATE1, TRPT1, CA8, ALDH1L2, LOC124906712, CCDC180, DAPL1, MCAT, HCCS-DT, TNS1,
CD302, RPS15AP26, AC243960.3, MORC2, ACTR3B, FERMT1, RTF2, ZNF703, TMEM63A, FIBCD1, MIR4251, LINC01962, LOC105370947, RN7SL34P, CHKB, AC008734.2, AC017048.3, FAUP3, F2RL3, MPDZ, RIMBP2, HOMER1, ST7-AS1, OR7E35P, FBXO43,
MKKS, PPP4R4, FAM193A, RASGEF1C, LTBP2, RPA3, TMPO, LINC01748, FAM174A-DT, LTK, ZP3, WDR77, ENSG00000260519, MIR210, SIRT5, TENT2, LOC100130714, BOC, ADCK5, CCDC92B, H2AC7, NCAPG, BAG4, CIART, KDSR,
FBXL17, HHAT, ZNF276, AC093158.1, STAM2, WIPF1, AC084357.2, NPY6R, AC009403.2, ENSG00000231565, KIF1A, GALNT5, PLEKHA2, ENSG00000277511, COA6-AS1, DTNA, CST12P, CCT6P3, MIB1, PTK6, POU3F1, XPO4, NPTN, AC011516.1, MTCL2,
LINC01978, AC103702.1, SCIRT, ANGPTL6, DNTTIP2, ABTB3, BRD7P7, ENSG00000236352, PIAS4, LOC124900267, DNAI2, ILDR1, PITPNA, TNS4, AC090527.3, TRPC4AP, ACCS, ZNF69, SPINK13, LYST, PHF23, RN7SK, RRP1B, CCDC107, SAV1,
SLC30A5, LINC01821, MIR4757, PIK3IP1, NET1, GNL2, AJUBA, RRAGA, RBM27-POU4F3, ZNF84, ENSG00000237953, RNU6-450P, AC009522.1, AC009159.2, ENSG00000249947, ENSG00000283554, RNU1-98P, EIF2AK2, ERMP1, ENSG00000274760, ZNF549, MYOM1, PKIG, CEP85L, ALKBH8,
ENSG00000238262, LOC105371734, KIAA0319L, N4BP2L2-IT2, KCNC4-DT, SOCS3, FMNL3, DPYSL2, ZNF239, YBX3, CCDC91, ZNF727, MTND1P5, RN7SKP83, TBL1X, CHPF2, RPL31P21, MSLNL, ENSG00000238268, DYRK1A, ATG16L2, BX323046.1, DECR2, GGCX, LINC00996,
RAI1, AC011897.1, C19orf53, TMEM145, KCNJ2-AS1, HS1BP3-IT1, TRDMT1, AMPH, MARF1, OSTM1, ABCF3, SEPTIN9, PNPLA8, MFSD8, EBPL, THOC7, PIK3R5, FKBP8, SKIC2, RIOK1, FAM78A, HRNR, AC006483.2, LOC105372988, POLL,
VTI1A, RORA-AS1, FAN1, PAK2, ENSG00000273784, E4F1, PICALM, ZFR, ZNF787, AL139288.1, SMAD6, PRSS27, DONSON, ENSG00000250642, THAP3, ZNF638, RNF208, AOAH, ANKRD23, ZBED5-AS1, LINC02274, FAM174A, ENSG00000270316, AC012358.3, FAM168A,
WWC1, LINC01547, MAT2A, PIWIL4, CPA2, ENSG00000232204, TMEM97, UPF2, RFX3, VPS35, FANCI, HNRNPAB, GTPBP3, COPS5, LINC01317, MAPDA, MIR190B, DENND6B, AK4, LINC01820, ENTPD7, BLTP1, SPCS2, SLC2AXP1, AL133372.2,
PRPF40B, IGHV4-28, FCRL4P1, RBM12B, ENSG00000245526, ZKSCAN2-DT, PDE4A, PRAG1, ULBP1, GLUL, ENSG00000275945, RNU7-172P, SLC2A2, ZNF343, MOB3C, RRBP1P1, ENSG00000254929, ARID3C, C11orf86, LINC03015, KBTBD4, LOC100287290, AC051619.8, TADA1, DYNC1LI2-DT,
FKBP15, MROH5, PCLAF, SCAMP5, UQCRH, MNMIP1, DENND4C, TICAM1, COA8, ENSG00000283023, COX5A, ENSG00000262691, ACO1, AC027335.1, MT2A, SNORD116-16, ENSG00000255663, CLK1, AC007249.1, SNORD115-35, ENSG00000224769, AL031432.3, LOC124904380, OXA1L-DT, WDR90,
ELMO1, FOXD2-AS1, LOC101928450, PLA2G2F, MIR4754, ZBED4, EOLA2, ENO4, PMS2CL, TRGV1, ENSG00000215067, POU2F2, PDE6D, ENSG00000260729, PYROXD2, AP001437.1, COBLL1, IQCC, TLE3, AL078581.3, PARG, AP001062.2, ANXA5, ENSG00000230355, MIR4252,
TAT, RN7SKP293, TRHDE, PREPL, ENSG00000246560, AL354754.1, APEX2, PNPT1, ENSG00000266824, ANKHD1-DT, ENSG00000254767, ENSG00000237439, COMT, CGN, LOX, NDUFC1, ENSG00000265257, ENSG00000259784, FKBP5, FAM177B, MIR1295A, SOX12, IFNGR2, HYAL2, ENSG00000124593,
ZNF19, ZNF641, ENSG00000258168, RPL23AP75, MATR3, SLC25A11, FZD5, ENSG00000100101, C1orf226, NMNAT2, CCL23, FJX1, AC068672.1, SH3BGR, TMEM214, EXOSC3, ENSG00000217447, ENSG00000213877, ENSG00000283663, ENSG00000248491, RN7SL762P, DTNB, KIFAP3, AC002384.1, IDNK,
ECD, SYN3, ADD1, HTRA3, LINC02055, CEACAM7, BCL2L12, DDX3Y, ORMDL3, ZBTB10, TPCN2, MICAL2, ZNF292, CFAP410, KIF5C, TRMT5, CENPM, AC012668.1, SPTB, ENSG00000203441, EPS8L1, MIR1283-1, C17orf100, CCDC88A, LINC02727,
AC008434.1, DPYSL3, ENSG00000253258, RORA-AS2, ENSG00000259132, ZSWIM9, NQO2, SRRD, CEACAM21, MLXIPL, ENSG00000260608, INTS14, HMGB1, ENSG00000278997, RRM2, EXO1, AC012409.4, THAP4, AK3, EBAG9, ARHGAP45, ENSG00000259577, LNC-LBCS, ENSG00000250061, ZBTB4,
SLC5A9, SLC5A2, SLC25A26, CFAP97, UIMC1, ARFGEF2, ENSG00000188223, AC007405.3, ABHD6, AL109914.1, FO704657.1, RNVU1-2, RABGEF1, NUB1, CCDC66, ZDHHC16, PRDM11, RBM39, AC126696.1, SCAMP1-AS1, RPL17P3, RERE, BCL3, AC079203.2, CMBL,
ENSG00000231304, SYDE1, CRYZL2P-SEC16B, CUEDC2, PARK7, MIX23, THYN1, MKI67, ENSG00000256756, ENSG00000279813, TTBK1, ZNF559-ZNF177, HEIH, ENSG00000283321, METTL13, RASSF1-AS1, SNORD115-42, SEC23A, NEIL1, UFM1, SPIRE1, ENSG00000239445, PGLS-DT, HOMEZ, ENSG00000235945,
NDUFC2, HADHB, GOLPH3, FAM21EP, ENSG00000260742, FGD2, BOD1, LINC01354, TCHP, MIR466, S100A16, ENSG00000270753, U2AF1L4, GATA3, KIF1B, NUDCD1, ENSG00000175779, PKDCC, PART1, HAUS5-DT, GAPVD1, HPS4, OTUB2, DDX49, MIR570,
UCHL3, ZBTB11-AS1, PTCD3, INAVA, ENSG00000242770, THUMPD3-AS1, RPL39L, NEU4, RNF146, ENSG00000256372, CDC123, CDS1, RNU1-19P, ENSG00000253861, PPP2R2D, SCTR, ENSG00000231467, UBE2V1, MMEL1, TUBB2B, PLEKHA8, FBXO36, ZFP36L2, ENSG00000271857, ZKSCAN8P2,
ENSG00000258957, NOL10, ENSG00000258325, GRIPAP1, Z98884.1, CNTRL, ENSG00000200084, CCDC157, CLASP1, WDFY4, ENSG00000182621, PSAT1, AC137590.2, AP5Z1, NFAT5, RETREG2, MIMS1, ZNF581, ENSG00000272410, ENSG00000177337, TIMM17B, ENSG00000275645, ING2, MANBAL, TRBJ1-2,
RAB31, MIR3914-2, ENSG00000226779, RPL29P34, SLC8A2, ENSG00000250030, BCL2L2, CDK5R1, ENSG00000237180, BRCC3, RNU2-17P, SUGT1P4-STRA6LP, PET100, RHBG, ENSG00000258805, ENSG00000233482, RPS29P31, AC111198.1, VCF1, LINC00690, DYRK1B, LINC00506, AP5M1, ENSG00000258653, ENSG00000259251,
ENSG00000174403, TMEM198B, DCTN1, VAV1, CIT, ZNF470-DT, AUP1, MRPL13, ENSG00000230021, MDH1, PPFIBP2, ENSG00000250658, ATXN1, ENSG00000258870, ZNF517, PPIB, CNOT4, ROBO3, AASDHPPT, ENSG00000273244, RAPGEF3, TNFRSF12A, CFB, ENSG00000279171, DCP1A,
ALDH1A2, ENSG00000218536, AC005779.2, ENSG00000224493, RPL11P2, NDUFA7, GFI1B, AC099552.3, ZNF77, PRDM2, ENSG00000277096, PRDM4, RPL34P32, TWSG1, CDC25A, ZNF274, TENM2, M6PR, FERMT2, SMAD7, MIR3926-1, AC007663.3, WLS, RPL9P22, COPZ1,
TM2D3, LSP1, TMEM147-AS1, NOTCH1, OR9G1, LOC124906209, LOC105371046, RNU6-826P, ENSG00000203321, AC104461.1, ATP1B3, AC100832.2, USP40, MIR6080, DOP1B, ZNF791, RNF169, CRYM, ADAMTS4, BRSK1, L3MBTL3, TNFRSF10C, ZG16B, ZNF692-DT, ENSG00000262099,
LUC7L2, LINC01700, RPL12, SPATS2, ENSG00000263627, LOC105369728, IMPDH1, LINC01972, FBXO32, C6orf52, ENSG00000280717, ENSG00000273796, AKAP19, FAAH, RAB8A, MED4, PIGM, ENSG00000265798, MEGF8, ZYG11B, VPS13C, ARHGEF2, ENSG00000282501, SNORA24, ENSG00000280187,
PRC1, ENSG00000260657, MEF2C-AS1, ANKRD16, BCL7C, ENSG00000228782, AL139099.1, MORC3, ENSG00000250600, RNU5E-4P, RNU7-27P, UTP3, BANF1, AC021016.3, RORB, UPP2, LINC00560, ROGDI, QPCTL, ERICH1, IKZF1, TXNDC5, SENP5, SLF1, TPST2,
GAREM1, ADAMTS17, ENSG00000144785, ENSG00000267581, NBPF1, CFAP99, ZNF395, LDLR, RNU6-937P, EMC4, SLC41A3-AS1, USP19, PAPOLA, CCT2, AC078909.1, CDHR1, VPS9D1-AS1, ESPL1, RNU6-968P, HACE1, CCS, LRRIQ3, MKRN3, ST8SIA3, YARS1,
RPP25, PDZD7, ENSG00000249141, PPM1H, NCBP2AS2, RNU6-983P, ALMS1, LATS1, SETD1A, P3H2, MAG, OPRL1, LINC01876, PAXIP1-DT, MSRB1, SLC27A3, EPB42, NPC1, LOC105370921, LHPP, ASB13, OR1Q1, GAN, AC009133.4, SLC49A4,
CHD3, AC012313.9, GTPBP6, ENSG00000227110, TAF1C, AC079349.1, ENSG00000279599, ENSG00000259864, NFATC4, MIR941-2, PNKD, AMZ2, PRPF4, ENSG00000203709, AC068580.1, TMEM203, RNVU1-21, TRMO, MIR6090, AL162311.3, RNU4ATAC, AC097372.2, PERP, SLC2A10, LINC02784,
AC055758.1, ALKBH7, ZNF174, DPY19L4, SMAP2, ENSG00000228242, HSFY1P1, FBXO10, ENSG00000245750, ENSG00000257921, GMDS-DT, LRRK1, BDNF-AS, H2BC10, FANCF, ENSG00000255642, DCAF11, RNU5A-1, RPS6P9, LOC124906892, SNHG17, COX17, NCAPD3, ENSG00000224761, FOLR1,
KCNIP1-AS1, NECAP2, DENND2B, STIM2, AP001412.1, CRIPT, TRIM66, WASHC3, MRM2, SELL, MEF2C-AS2, PSTPIP1, VRK2, USP4, ENSG00000229173, MCM8, MYO1F, DDX42, SDR42E1, SMIM30, PSMC2, ZNF181, SORL1-AS1, RDH12, ENSG00000228034,
TMCC3, GNAL, ENSG00000201395, DDX28, NCR1, ATF6, MIR941-1, LOC105369187, TRAJ7, ENSG00000228624, ENSG00000226211, ENSG00000255331, AP000350.5, FAM138E, MMADHC, MIR6853, LINC03235, CDK13, NMB, CKMT2, INTS9, LCEP1, ZNF746, CCDC43, ENSG00000227492,
AL163192.1, S100A13, ENSG00000233937, LPAR2, SLC46A1, AMPD2, EEF1A1P45, RRP9, CELF1, FCGR2A, HSPA2, AC092354.2, AC016257.1, SSU72-AS1, TMEM61, JMJD4, SFSWAP, ANP32E, GTPBP4, RPL15, AC018653.1, LOC105378305, CITED4, CCDC198, RNF224,
MIR5585, ENSG00000281311, SRGAP1, NUBP2, INTS13, MT-TY, CLPX, C17orf67, CLDN6, AAMP, ENSG00000231160, CSNK2A2, CNOT7, ZDHHC9, ZNF511, IL6ST, ENSG00000271200, DIP2C, ENSG00000272969, ENSG00000283525, EDN1, ENSG00000218574, CTSF, CTSZ, GPRC5C,
KBTBD11-OT1, ENSG00000270067, PIGH, RPL31P46, TVP23B, ENSG00000231154, NF2, ENSG00000259579, SEMA7A, TMCO1, ENSG00000282996, TMEM51, AC004832.5, BUD31, CDKN1B, ZNF169, CKAP2L, ENSG00000256810, PER1, AC080075.1, TARS3, EAPP, ACBD4, AC087362.1, UVRAG,
KCNK6, THOP1, IGSF9, MIR99AHG, RXRG, AC093591.2, H4C5, MAP4K2, CLN8, DCXR, PSME3IP1, SPRYD3, DNAI1, DORIP1, EIF5A, RBM15B, LDHB, ENSG00000244480, CISD1, ANXA6, STX16, IFT88, CSK, TMEM101, FHIP1A,
TSNAX-DT, ITFG2-AS1, FAM20A, CIB2, H4C4, MEI1, AC084036.1, CLDND1-AS1, ENSG00000227946, ERBIN, PCNX3, ITGB6, SOX10, ENSG00000280154, ENSG00000249012, THY1, AP006287.2, GTF2H1, STARD13, AKT1, JARID2-AS1, RUSC2, RPL7A, ZNF385B, FRA10AC1,
ABCA7, IGFL2-AS1, PHPT1, RTL8A, GNL3, ZNF793-AS1, AKTIP, CCDC110, ENSG00000277732, OSBPL8, ABCA10, PROCA1, SULF2, MRPL42P3, MPZL2, MRPL21, HRH1, CEP135, ENSG00000233008, ZNF223, ENSG00000246263, ZDHHC14, ETV6, MKS1, TXNDC9,
ENSG00000273291, LINC01606, GPR37L1, NRG1, LOXL2-AS1, PER3, COPS3P1, XRRA1, SELENOS, PLAAT3, RAB15, SENP1, CASP6, RNA5SP27, PHF20L1, AC040914.1, AC090236.2, MEF2A, USP3-AS1, RPLP1, MYH16, TCFL5, MRTFB, GZF1, ENSG00000224467,
GADD45A, UBXN2B, TMEM42, RNF11, ENSG00000257303, EEF1A1P23, ATP2B1, MAP3K2-DT, ENSG00000231188, TTC23, FAM120A, PRC1-AS1, ENSG00000267140, EIF2S2, PNMA2, RN7SL610P, ATP5IF1, PPP1R12A, ENSG00000256632, TP53INP2, BOP1, PPP1R8, COA7, CHMP7, POLR3B,
ENSG00000187172, ADGRF4, AC018926.1, HGH1, RHBDD3, MAD1L1, PCSK5, OMA1, WDR76, MASP1, SCAT2, KRT18P46, PIGF, MRPL40, PAX4, ENSG00000277072, ENSG00000272269, MIR524, TMEM177, AC128709.1, ENSG00000272663, AC083843.2, ENSG00000233442, LRRC23, TCP1,
SRSF1, NCAN, ENSG00000281501, ENSG00000250692, EIF4A2P4, DPP9, LINC02902, KCNJ5-AS1, CCSAP, DYNC1LI2, TRIM4, TACR3-AS1, CPQ, COX7A2, RSL1D1, SCNN1D, CREM, ENSG00000251301, ENSG00000274212, ENSG00000279294, GALNT2, ENSG00000257231, GSAP, CNIH1, PARD6G-AS1,
VDAC1P13, ESR1, TLCD1, MVK, DCAF1, CPLX1, CRKL, CDON, RPL22P20, TIPIN, MYB, JAGN1, HEY2, DOCK5, LINC01968, TAPT1, ZNF816, INO80C, CC2D1A, ALDH18A1, DPH1, SNHG5, AC006042.1, ENSG00000227123, SRM,
PPRC1, MAST3, LINC01126, PPP3CA-DT, LRP2BP, AL138999.1, VN1R46P, DENND5A, AP1M1, COA3, KRI1, TYW2, POTEH, KIF15, VPS37B, RNPS1, TRIM58, CIBAR1-DT, PAM16, RPS11P4, AC006974.2, AC091185.1, CRNKL1, LOC101929308, RPL14,
RPL26, OGFRL1, NANS, ROM1, MFN2, UXT-AS1, BUB1B, PRDM10-DT, TM9SF4, FAT3, DUSP10, AC117569.1, IGF2BP2, NUFIP1, LRP8, MTCO2P11, NOL11P1, CEBPZ, NARS1, OVCA2, DICER1, ENSG00000281344, CDC42BPA, RN7SL148P, EPGN,
EID1, ENSG00000244668, ZMYM2, WWP1, FRS3, C16orf46, IFT25, PCYOX1, ENSG00000171570, STT3A, RPP38-DT, ENSG00000267282, TMEM60, ENSG00000249406, KBTBD8, SLC25A43, RNF34, RNU6-757P, ENSG00000273269, LITATS1, CYP2D6, AC005540.1, GNAT2, JRK, RAD51AP1,
LOC100129456, ENSG00000241990, MALT1, MAPK7, ENSG00000266929, CCDC142, STAT6, SLC36A3, C5, ENSG00000236200, CDKN1A, RNU6-148P, DNAAF1, ENSG00000273297, NEURL2, DSTN, GREB1, PDGFA, ZNF577, AC113189.3, CUL2, FGF5, CCR7, MBLAC2, ENSG00000151067,
ENSG00000280194, SUV39H1, GLOD4, RPS10P30, EML1, AC008897.2, AC011481.1, MBD2, NR1H3, FAM237A, AC015712.1, SLC35E1, CSRP1, ERGIC3, SLC28A3, ZNF341-AS1, TGFB3, ENSG00000274549, ZFAND1, ZNF860, TMEM86A, RUBCNL, ENSG00000223734, G6PC3, SP4,
ENSG00000225727, SCAF4, RPS21, DGKE, AL360169.1, TOMM5, PINX1, ENSG00000282922, ARHGAP5, ALG2, FHAD1, SH3PXD2B, CD72, MIR5590, AC112721.1, LGALS3, KLHL8, TAF9, NUDT17, ZNF320, AC097451.1, LRRFIP1, CAMK1D, ARHGAP44, Z93930.2,
NACA4P, H4C2, MANEA, RPL24, AC087235.2, ENSG00000215846, ANAPC7, KLHL28, MTRF1, ZNF561, AL356859.1, DSCC1, VPS72, MIR137HG, NDUFA12, DTD1, ENSG00000226803, ENSG00000226324, LINC02439, RN7SKP114, PDGFA-DT, PARP14, BCAM, ENSG00000255669, GSTO2,
ILDR2, BLOC1S1, ENSG00000261472, CLP1, C3orf38, PRAME, TONSL, ENSG00000255149, ENSG00000259687, SFT2D3, PQBP1, ENSG00000281937, SNHG25, NFIB, TRMT1, ENSG00000130201, OSMR, AL121845.4, CNOT3, GYG1, XRCC6P4, OTUD1, CTB-30L5.1, ENSG00000249572, CTNND1,
AC004943.3, AC105105.1, ECT2, TM9SF3, CD151, STIL, HSPG2, DGCR8, SLC27A4, SLC44A3-AS1, RBMS1, MIR9-3HG, RND3, GPANK1, NAGK, CC2D1B, CSTF3, ENSG00000283208, ENSG00000234147, MT-TV, NR4A1, ZFAND2A-DT, FGFR2, SNCG, MCF2L,
TGM2, MRTFA-AS1, MIR7854, NDRG2, KIF2C, TADA3, MRPS10, ENSG00000276530, VMAC, AC131391.1, GOLGA8A, ANKRD36, ENSG00000267142, MAP7D1, TMEM252, HEATR4, AC112491.1, CAVIN3, ENSG00000269145, RASAL2, LYSMD2, RBMXL1, LOC100419761, TOP3B, PLPPR5-AS1,
PRPF39-DT, ENSG00000251508, PIK3CD, RNU2-46P, ERP27, PGPEP1, TATDN3, DMAP1, PIAS2, ENSG00000226944, HECTD2, DHX57, DIP2A, PTPN23-DT, BBS9, SNORD15A, CEP170B, ENSG00000231770, ENSG00000238042, PROC, PRDX4, MAPK1IP1L, KRTAP5-14P, BBS5, MATN1-AS1,
DNAJC25, RAPGEF4-AS1, ENSG00000170919, KL, RAD17, AC074286.1, TCERG1, AC011287.2, CBFB, MRPL33, LOC101929073, UNK, RNU7-124P, UBXN4, METRNL, SMPD4, DENND4B, MRPL12, GLB1L3, ENSG00000243680, ZNF473, MTMR9P1, SLC25A4, ENSG00000258256, SHCBP1L,
ENSG00000266048, CDC42SE2, AC090607.5, PRELID1, NADSYN1, FBXO31, FRAT1, AC005609.4, ARHGEF7, MIR3667HG, NOLC1, LOC105372738, ADIPOR1, KIAA0513, SREK1, ENSG00000279884, EFCAB10, B4GALT1, LINC00028, C15orf61, ACP1, SMCHD1, CASTOR3P, PLCXD2, IL23A,
GAS2L1, ETFBKMT, CDK6-AS1, TOPORS, COQ8A, ZNHIT2, TRAV12-1, SYCP1, LOC105370489, AC084018.1, AC087289.2, SEC61B, ENSG00000240375, RN7SL346P, RAB17-DT, CNTLN, SLC25A1, DNHD1, DDIT4, ENSG00000258072, RBPMS, HIPK2, TMCC1-DT, CTU1, RUBCN,
CIAPIN1, AL358933.1, HOXB-AS1, SSC4D, AC106028.2, RPL21P122, LLGL2, TRAV9-1, OXCT1, SCFD1, AC092119.3, DTWD2, ENSG00000215811, ENSG00000255427, HOOK2, TFAM, SPG21, ZNF583, MOSPD1, RNU6-308P, ENSG00000267314, RNF170, STAT5B, AL354760.1, GALC,
MIR34AHG, EFNA4-EFNA3, FASTK, PLK2, RHD, CCDC106, ZNF589, VAT1, SBDS, MRPL28, TRABD, AC007991.2, RAB2B, ENO3, ENSG00000214161, WRAP73, AZGP1P1, ENSG00000257915, CAST, STK38L, VASH1, LOC101927993, SMG7, FBLL1, METTL23,
NR5A2, HLA-A, RN7SL679P, SNORA26, ENSG00000242536, HOXB8, ENSG00000251151, ENSG00000266296, ENSG00000278852, NOP53, CALHM5, ENSG00000255866, COQ4, AP005264.1, YBEY, TRAV1-2, WHRN, MUSTN1, NDUFB2, ENSG00000239523, INPP5B, LOC105378066, WDR24, VPS51, RPS6KA1,
TRPM1, PRMT1, ENSG00000259088, TINF2, OTOGL, CCNI2, AC245884.8, CHFR, ZNF593, TP53I3, TMEM267, DYDC2, SMIM20, TPO, RPL27P8, TTC3, TMEM184B, ENSG00000230910, ANKUB1, ENSG00000258244, MMAB, ATP2B1-AS1, RPL22L1, ZC3H12C, PRPF31,
DHX36, SHISAL2B, MDFIC, CAV2, SETD6, ENSG00000226557, ENSG00000250609, PKD1, AC092944.1, CD101-AS1, C19orf73, COMMD7, RHOD, NEDD1, INTS3, SNAPC1, AC083880.1, FLVCR2, MARCHF3, NSRP1, TEX14, ENSG00000281348, AC009511.1, ENSG00000227722, CHD5,
SLC48A1, TENT5A, SNORA46, MIA2, RGS10, ZNF8-ERVK3-1, AC026367.3, RASA1, RBM14, ENSG00000260828, ENSG00000263293, NELFCD, ALOX12B, LINC01508, LOC101928940, NCAPH2, TRMT10A, GPR35, RPL8P2, ZBTB20, TIMM8B, AL389885.1, MIR5708, VASP, CKAP5,
H2AC25, TBC1D24, GMEB1, STARD6, AC005746.2, AC064805.1, MYOZ3, CEP55, IL4I1, P4HTM, NOC2L, SLC66A2, H3P7, FHOD3, PSMD7-DT, RAB4A, AC092794.1, EIF3EP1, FRMD6-AS1, RBM19, MAPKAP1, USH2A-AS2, STARD5, LOC101929270, FARP2,
NIPA1, GSK3B, AC135048.3, AGBL5, ATF7-NPFF, RNA5SP490, FTSJ3, ZFAT-AS1, RPS27P5, HDGF, YOD1, OIT3, HMGB3P21, UBE2D3, HNRNPH2, KLC4, ENSG00000236527, REXO2, ATP1B1, PDPR2P, ERGIC2, DNTTIP1, TLE1, LONRF1, RGS14,
SEC24D, CD48, P4HA2, OR2W6P, MIR4670, ENSG00000280354, ENSG00000230434, NCKAP1, TBC1D8-AS1, CXCL8, HAUS5, ARMC8, SRP72, FBF1, MTCO2P25, AC005785.1, RGL2, ENSG00000259322, PKNOX2-DT, LINC00574, AC007333.1, LOC124907725, RPS25P3, NAV2-AS4, DNLZ,
MKRN2OS, ENSG00000270506, OLIG1, ENSG00000223653, ENSG00000253865, STAG3L3, ENSG00000213650, CHCHD2P11, Z83851.2, MBLAC1, KCNK2, ENSG00000227014, FAM161B, RNU6-1237P, MADCAM1, S100A2, MAPK10, ZNF639, LBR, GALNT14, RPL19, ENSG00000235813, PDE4DIPP6, ENSG00000279162, OR1N1,
CHMP1AP1, CEMP1, SFRP4, FLRT2, E2F5, UBQLN4, PXT1, KIF18A, MFAP3, ENSG00000260782, SLC60A2, SH3BGRL3, ENSG00000254596, ASIC4, NGEF, IL40, NOC4L, AC123912.2, UBE3C, RNA5SP337, RYK, DARS1-AS1, CRACR2A, TRAPPC14, EFCAB7,
ENSG00000267334, NPHP3-ACAD11, TOLLIP, AC012313.7, ZNF565, WDR45, PSMA3, EMBP1, NCBP1, ANGEL1, FOSL2, KRTAP5-AS1, LOC100422287, R3HCC1, SLC38A4-AS1, SNX7, KPNB1-DT, GLDN, LANCL2, ESRRA, ENSG00000279348, ECE2, SPINT1, METTL25B, DNAJC6,
SLC2A3, CLASP2, RNU4-2, OS9, ENSG00000225446, RPRD2, DOCK9, RUNX1T1, PGM2, GALK2, PLEKHB2, ENSG00000276302, ENSG00000214900, PDE1C, OTUD7A, PAWRP1, TCEAL4, SLC71A3P, BNC2, LINC01559, JCHAIN, ITPRID2, AC100781.1, KCTD9, ENSG00000278993,
CPAP, LCN8, ENSG00000280219, FRMD3, ENSG00000270705, USP48, ZNF821, COQ2, KIF18B, AC010504.1, FAM111A-DT, UGCG, LOC124901405, LOC105274304, DHRS4-AS1, NUP62, PIM2, ENSG00000141979, TNFRSF10D, CLEC14A, SAP30-DT, CBY1, ZNF691-DT, ENSG00000239670, LOC388282,
SDF2, CABP7, LOC100887072, SRI, TPI1P2, RAN, ENSG00000261348, PALLD, ATP6V1C1, ENSG00000257221, FLYWCH1-AS1, PRAMEF1, QKI, MFSD6, TM2D1, ENSG00000224418, TENT4A, AL078612.1, MFHAS1, PCID2, CAP2, SOD2, RIPOR2, C19orf47, GOLPH3L,
ASB6, MIR1302-3, AP1G2, CD82, ENSG00000244036, ENSG00000278334, LNPK, WBP11, ENSG00000279681, CAMTA1, DLEU2, PHOSPHO2, SYTL5, RDM1, NFIA, RNU2-2, PIP5K1C, CNPY4, OXGR1, FBXO4, RNU6-1, TATDN1, DPH7, AK6, ENSG00000277013,
ENSG00000226595, GEMIN5, CLUH, AL021807.1, OCLN, LINC00327, NR2F2, IPO13, ENSG00000279076, DHRS4L1, H2BC4, ATP6V0CP3, OR8H1, NEIL3, CBX5, MGC16275, GNAO1-DT, POLG2, ENSG00000257135, KDM3A, OXLD1, MFSD1, CALR, CFAP44, DOCK8,
CHMP4B, REXO4, CLCF1, BRAT1, CFAP95-DT, SH3YL1, ARL16, LINC01809, TRIM54, RPL37P14, SKAP2, ENSG00000235491, UNC119B, FTCDNL1, KRT7, BAX, SMCR8, ENSG00000279098, LSM4, PEX3, PGM3, F5, PTGES2, ZW10, KIAA1191P1,
ENSG00000272086, ABHD1, INPP5E, ZFP2, HABP2, GNG4, RNU6-827P, RPL18A, PRKCG, AC024619.1, WDR11-DT, NLGN4X, CBX7, GPAT4, SCUBE2, ATP5MJ, NSD3, TRMT9B, RAB20, UQCC2, BPIFB2, AL008729.2, AC019211.1, CORO2A, RWDD4,
TNFSF10, TXNDC17, TRIM2, ENSG00000261369, NANP, DENND5B-AS1, RC3H2, ANKRD18B, KCNA7, KLHDC2, SIRPB1, OR2B4P, RAB39A, LINC00520, DCUN1D3, C11orf98, ATP5MC1, AMACR, PIF1, FBXO24, ENSG00000259171, ODAD4, AMIGO2, AP000146.1, ENSG00000242444,
ENSG00000279407, GASK1B-AS1, AL359081.1, MMP20, POMP, AL360012.1, AIMP2, ENSG00000227813, TRAF4, ENSG00000228522, KIF9, IRX4, ENSG00000273812, PLEKHO1, TFDP1, ENSG00000259632, SPINK2, CCDC88C, HOXA1, NUTF2, ENSG00000232212, RN7SKP157, ATF2, ANXA4, ENSG00000258290,
LOC124903629, SACM1L, AC015849.2, ACBD3, ENSG00000256514, KPNB1, CLPTM1, PPP1R35-AS1, GGNBP2, RAPGEF6, USF3, HAR1B, PODXL, RNU6-677P, ENSG00000239602, TMEFF2, RPL39, USP13, ANKRD26, RNU6-299P, FGF1, AL512488.1, AC090457.1, LOC100419046, AL109614.1,
SNORA44, PUS3, SLC6A6, AC126773.6, ZNF212, PPP1R12B, ENSG00000215838, PTH1R, TMC4, CFAP263, ITGB2, RPL7P6, MIR7111, SMIM19, ENSG00000216723, GLIPR1L1, POLR1G, SETMAR, ENSG00000228289, RN7SKP192, CABP1, SLC35E3, ENSG00000236318, RPP25L, RELL2,
ZNF350-AS1, NDST2, CNDP2, AC127024.2, RNF40, ENSG00000248019, UBA52, ELF4, SEPTIN7P9, BRF1, RN7SKP188, H2AC20, ENSG00000242337, CPD, IGHV3-7, WNK4, MAP3K11, IL10RA, TRIM32, HSPA2-AS1, ENSG00000232504, SLC75A1, CEBPE, SDHAP1, RPS3,
MCM2, NEGR1-IT1, KLF16, AL353732.1, ACAN, UBAC2, NPPB, TEAD4, ZNF383, CCDC68, ADAM28, HSP90AB3P, RNF181, SNX29, NLN, MTCO3P28, AP000640.1, NOL3, C5orf34, AC006116.9, SIAE, INTS5, VSIG10L, IPO9, KIAA1614-AS1,
RNVU1-14, GTF2H3, FAM222A-AS1, LINC01229, RNF217, LYRM2, STING1, POLE2, SLC30A6-DT, COG3, EXOC3, ENSG00000250644, EMX1, PSMD8, GOSR1, PIP4P1, AC012366.1, PRCD, VAPB, P2RY2, ENSG00000275312, PCDH18, ACAP3, ANKS6, CORO1A,
ME1, CD2AP, ENSG00000272145, AKAP10, C8orf17, SCML4, LINC01239, CELSR2, CLIC4, HYAL3, ENSG00000272677, CTNNBIP1, PCLO, XKR7, CDR2-DT, ARHGAP32, HSPH1, MGST3, RUNX2, AC021713.1, LINC02839, ENSG00000273189, TOB1-AS1, OXA1L, ZFP1,
FAM220A, ALAS1, EMC10, JPH1, VWDE, PRMT2IP, ENSG00000249738, RNU6-1256P, HECTD1, RN7SKP210, ENSG00000270400, ENSG00000275406, PAX3, USP11, AL512625.2, FBXO34, AL138831.1, SNORD17, SLC1A4, ZBTB7C, ROBO1, NOP14, TTC7A, SRPK1, NEK8,
ENSG00000273184, ENSG00000236972, PLEKHG4, SNORD3J, GLT8D2, C8orf58, TXNL1, PDSS1, ENSG00000244619, LINC01014, CRYBG2, IL5, ENSG00000249673, ZNFX1, MICAL3, AC007285.2, APOBEC3D, TEKT4, FBXL13, SMG1P1, SELENBP1, SH3RF1, CHST14, PSMD10, AK2,
METAP1D, ASPH, CAPZA2, SELENOM, CCT8, LOC124902815, MICALL2, ENSG00000233806, RNU6-991P, PCDH17, CCDC85C, CRYBB2P1, RNVU1-2A, SPTLC2, AC079313.2, AC112907.3, MIR4512, RABEPK, ENSG00000267179, AC006058.1, NDUFA1, CPNE8, AC022400.2, GARIN6, LINC01275,
UTP23, PEX6, MRPL36, OR52R1, ENSG00000227702, CTBP1-DT, EFNA1, AC012451.1, LTBR, PCSK6-AS1, CHMP3, PIP4K2C, EFNB1, CEP83, AL158152.2, SLC16A1, ENSG00000248884, CCDC28A, CLEC2D, DNAAF4, JMY, KYAT1, TLR5, AL049597.2, TERF2,
ZNF280D, RPL28, ENSG00000261147, HMGCLL1, VPS13A-AS1, TAAR3P, AC118755.2, AHCTF1, SLC38A11, XXYLT1, RRN3, ENSG00000280453, ST3GAL2, C12orf76, AC068620.2, GTF3C2, COL27A1, ENSG00000254027, KRABD2, MRPL1, ATF7IP2, PNPO, HSD11B1L, AL136376.1, ATP6V1B2,
LDOC1, SORL1, RNF207, MIR4506, CLASRP, PKP3, FSCN2, TPK1, DNAJC7, SLC35A5, HDAC4, ZNF839, EPM2A-DT, PTPRG, PRCC, STAG3L1, UBTFL6, ENSG00000231856, AC010761.2, CAMKK2, ENSG00000262633, NUDT19, ENSG00000253720, GNAS, GCLM,
CFAP298, NFATC2, ARCN1, MCRIP1, PTGER2, DLG1, PLEK2, GRIK1-AS3, ARSA, TDRD3, SSBP4, ATP6V0E1, CELSR3, ENSG00000250522, MZF1, SOX5, ENSG00000281641, RSPO2, CTTN, ENSG00000258549, ENSG00000260101, AC004156.1, PSD, SOCS5, H2BC13,
AC008067.1, CDH24, GDF15, PPP6R1, GPR68, DENND3-AS1, NRIP1, USP35, PIN1-DT, STRADB, ENSG00000235848, AMZ1, LOC105372058, FAM8A1, ZMYND11, ARFIP1, ENSG00000267228, MKLN1-AS, CDPF1, ZNF84-DT, ZC3H10, PI4KA, C8orf82, CDK19, ZBTB45,
AC025370.1, KCTD14, RPS3AP6, MTHFD2, AC117465.1, POU2F1, SURF4, OR13G1, DHFR, LEMD3, PLEKHM1P1, DPP6, ENSG00000227135, ZNF669, RNU6-1234P, LOC101927572, XPO7, LOC100419447, SDCBP, GRM7-AS3, PLEKHA1, RWDD2B, LY6H, URB1, ADAM15,
SCAI, ENSG00000215492, NELFE, DGUOK, ENSG00000258563, ADAM11, VHL, LINC02028, ENSG00000278901, NR4A3, SCRG1, SLC7A5P1, TPTEP1, C8G, VDAC1, TAPT1-AS1, PDXP, VTCN1, ANKFN1, CDCA7L, FGF9, BCL7B, MCTP2, NIFKP7, HOXC5,
C4BPB, ACY1, EFL1, CLK2, ZNF367, RNU4-75P, UBXN8, FAM124B, PSMC1P5, EIF2S3, CLDN12, LEMD1, GPR157, PAQR8, ENSG00000225442, ENSG00000224167, NEK2-DT, MBP, AL161716.1, PGRMC2, MYBBP1A, FLJ13224, DUSP22, CIROZ, FGFR1,
NIPAL1, UBE4A, MON1A, GPX4, LDHAL6B, MTND4P25, ENSG00000140650, SLC46A3, CHML, ARL2-SNX15, ANP32B, ZBTB9, H2BC21, ATP2B4, NAT14, AC007405.2, ZNF410, ENSG00000203706, PKNOX2, ZNF425, AC099794.1, TGFB2, SLC29A4, ZBTB44-DT, NT5E,
VAMP1, METTL4, ENSG00000273259, GPC4, CCDC32, SRPRB, AC138466.1, CHUK, ICAM1, MZT2A, LOC127814295, AF129075.2, JAK2, RNF183, POLDIP3, MIR3180-4, ENSG00000280046, LCMT2, MUC20, ENSG00000256566, ENSG00000259117, EIF4B, GP2, NSUN5, NRXN1-DT,
NDUFS2, ENSG00000236911, FAM216A, SERAC1, ABHD4, LRIG2, RPP14, ENSG00000249092, GTF2IRD2P1, CCDC87, ANGPTL8, TRAF1, AC233992.3, TRBV11-1, ARMC3, PLEKHA5, OMP, ENSG00000250258, WWP2, ZRANB3, TMEM11-DT, POT1, AC020910.5, CLEC7A, GPBP1L1,
SRD5A3-AS1, QTMAN, ENSG00000265428, TARBP1, DBR1, AC106795.3, ENSG00000258101, SSUH2, CPED1, CHST2, AL353801.3, QTRT2, MTMR1, SSH1, ENSG00000249004, PCDHB8, CNOT1, SLC9A7, ULK2, RPIA, UBQLN3, RPL12P49, CHRAC1, CD163L1, HOXB7,
AC008735.2, MRGBP, TMEM94, MINK1, PPAN-P2RY11, EDDM13, PPP1R2B, ENSG00000255073, LINC00877, AKAP1-DT, NINL, ENSG00000260870, L3HYPDH, PRPF18, MYO18A, ENSG00000280185, ATG2B, PHC2, AC245014.3, PAIP1, PLPP3, TTLL8, TSTD1, BHMT2, GTF2H4,
PRRC1, ZBTB37, TMED6, FBXO34-AS1, ELOVL4, MTIF2, ENSG00000227038, BIN1, TFF3, AC009309.1, GPD1L, GOLT1A, OSTF1, SNORD14, ZER1, LARP7, ZNF697, ZSCAN12, ENSG00000268849, KAZALD1-DT, AFG3L2, RUSF1-DT, ARL5A, RRAD, TPRG1LP1,
LINC00993, ZNF234, ENSG00000266181, EPB41L1, AC084082.1, CYP17A1, CLDND1, ZMAT1, MRPL51, AC098798.1, GPNMB, MX2, MTMR9, ZC3H8, HSPA12A-AS1, C6orf62, BMS1P4-AGAP5, SNUPN, TPTE, MIR3195, CRIM1, LOC100422317, ENSG00000248925, FRZB, UBE2K

Factor: ARNT (aryl hydrocarbon receptor nuclear translocator)
